Organism: Homo sapiens
Source: Harmonizome dataset GeneRIF Biological Term Annotations
Set type: biological term
Association: gene-biological term associations from literature-supported statements describing functions of genes
Measurement: association by literature curation

Genes (8):
- UGT2B7 (UDP glucuronosyltransferase family 2 member B7)
- CYP2C19 (cytochrome P450 family 2 subfamily C member 19)
- AHRR (aryl hydrocarbon receptor repressor)
- CR1 (complement C3b/C4b receptor 1 (Knops blood group))
- LMAN1 (lectin, mannose binding 1)
- STAT2 (signal transducer and activator of transcription 2)
- GYPC (glycophorin C (Gerbich blood group))
- CYP2B6 (cytochrome P450 family 2 subfamily B member 6)

Gene list: papua
